Compounds and their targets, Probes & Drugs
Organism: Homo sapiens

L-738167: ITGA2B (biochemical pActivity 8.96); ITGB3 (biochemical pActivity 8.96)
RO 438857: ITGA2B (biochemical pActivity 9.0); ITGB3 (biochemical pActivity 9.0)
L-739758: ITGA2B (biochemical pActivity 9.12); ITGB3 (biochemical pActivity 9.12); ITGAV (biochemical pActivity 8.1)
Elarofiban anhydrous: ITGA2B (biochemical pActivity 9.82); ITGB3 (biochemical pActivity 9.82)
EPTIFIBATIDE: ITGA2B (inhibitor; biochemical pActivity 6.54; drug target); ITGB3 (inhibitor; biochemical pActivity 6.54; drug target); ITGAV (biochemical pActivity 6.92)
GR 144053: ITGA2B (inhibitor; biochemical pActivity 7.43); ITGB3 (inhibitor; biochemical pActivity 7.43); ALOX15 (biochemical pActivity 4.5)
G4120: ITGA2B (inhibitor; biochemical pActivity 8.4); ITGB3 (inhibitor; biochemical pActivity 8.4)
ZALUNFIBAN: ITGA2B (inhibitor; drug target); ITGB3 (inhibitor; drug target)
LEFRADAFIBAN: ITGA2B (modulator); ITGB3 (modulator)
peptide ligand 2 [PMID: 19055415]: ITGA3 (binding agent; biochemical pActivity 7.24; cellular pActivity 7.24)
PD086167: ITGA4 (biochemical pActivity 6.72); ITGB7 (biochemical pActivity 6.72); ITGB1 (cellular pActivity 7.47)
MK-0668: ITGA4 (biochemical pActivity 7.19; cellular pActivity 9.82); ITGB1 (biochemical pActivity 7.19; cellular pActivity 9.82)
PD086313: ITGA4 (biochemical pActivity 7.85; cellular pActivity 7.85); ITGB7 (biochemical pActivity 7.85; cellular pActivity 7.85); ITGB1 (biochemical pActivity 9.86; cellular pActivity 10.15)
Integrin modulator 1: ITGA4 (biochemical pActivity 8.0; cellular pActivity 7.85); ITGB1 (biochemical pActivity 8.0; cellular pActivity 7.85)
CP-664511: ITGA4 (biochemical pActivity 8.5; cellular pActivity 9.16); ITGB1 (biochemical pActivity 8.5; cellular pActivity 9.16)
BIO-1588: ITGA4 (cellular pActivity 5.1); ITGB7 (cellular pActivity 5.1); ITGB1 (biochemical pActivity 9.22; cellular pActivity 8.22)
DW-908e: ITGA4 (cellular pActivity 7.65); ITGB1 (cellular pActivity 7.65)
PD129454: ITGA4 (cellular pActivity 7.77); ITGB1 (cellular pActivity 7.77)
RBx-4638: ITGA4 (cellular pActivity 8.4); ITGB1 (cellular pActivity 8.4)
carotegrast methyl: ITGA4 (inhibitor)
VALATEGRAST: ITGA4 (inhibitor); ITGB1 (inhibitor); ITGB7 (inhibitor)
Zaurategrast: ITGA4 (inhibitor); ITGB7 (inhibitor); ITGB1 (inhibitor)
FIRATEGRAST: ITGA4 (inhibitor, antagonist; drug target); ITGB1 (inhibitor, antagonist; drug target); ITGB7 (inhibitor)
emvistegrast: ITGA4 (inhibitor; biochemical pActivity 10.3); ITGB7 (inhibitor; biochemical pActivity 10.3)
carotegrast: ITGA4 (inhibitor; biochemical pActivity 7.24; cellular pActivity 8.27); ITGB1 (inhibitor; biochemical pActivity 7.24; cellular pActivity 8.27); ITGB7 (inhibitor; biochemical pActivity 8.48; cellular pActivity 8.85)
TCS 2314: ITGA4 (inhibitor; cellular pActivity 8.36); ITGB1 (inhibitor; cellular pActivity 8.36)
Zaurategrast ethyl ester: ITGA4 (inhibitor; drug target)
GW-559090: ITGA5 (antagonist)
ATN-161: ITGA5 (antagonist; drug target); ITGB1 (antagonist; drug target)
LT25: ITGA5 (biochemical pActivity 7.3; cellular pActivity 8.0); ITGB1 (biochemical pActivity 7.3; cellular pActivity 8.0)
C[RGDf-(3S)-Carboxymorpholine]: ITGA5 (biochemical pActivity 7.82); ITGAV (biochemical pActivity 7.82); ITGB3 (biochemical pActivity 6.8)
BI-1950: ITGAL (binding agent, inhibitor; biochemical pActivity 8.05; cellular pActivity 7.72)
BMS-587101: ITGAL (biochemical pActivity 6.56; cellular pActivity 7.15); ICAM1 (cellular pActivity 7.7); ITGB2 (cellular pActivity 7.7)
BMS-688521: ITGAL (biochemical pActivity 6.56; cellular pActivity 7.91)
A-286982: ITGAL (biochemical pActivity 7.36); ITGB2 (inhibitor; biochemical pActivity 7.45); ICAM1 (biochemical pActivity 7.36; cellular pActivity 7.44)
CUCURBITACIN D: ITGAL (cellular pActivity 5.87)
cucurbitacin I: ITGAL (cellular pActivity 6.02)
PD147757: ITGAL (cellular pActivity 6.58); ICAM1 (cellular pActivity 8.05); ITGB2 (cellular pActivity 8.05)
CUCURBITACIN E: ITGAL (cellular pActivity 6.75)
PD145500: ITGAL (cellular pActivity 6.81)
